Disease: spondylometaphyseal dysplasia Algerian type
Species: Homo sapiens
Database: Rat Genome Database disease ontology annotations
Description: A spondylometaphyseal dysplasia characterized by a short trunk and severe genu valgum and that has material basis in heterozygous mutation in the COL2A1 gene on chromosome 12q13.
Identifier: DOID:0112296
Synonyms: SMDALG; spondylometaphyseal dysplasia, Schmidt type; spondylometaphyseal dysplasia with severe genu valgum
Parent terms: is a spondylometaphyseal dysplasia
Evidence codes: IAGP association of genotype and phenotype

Genes annotated directly (1):
- COL2A1 (collagen type II alpha 1 chain): IAGP from ClinVar; IAGP from OMIM; IAGP from ClinVar PMID:17078022
